Disease: Bardet-Biedl syndrome 18
Species: Mus musculus
Database: Rat Genome Database disease ontology annotations
Description: A Bardet-Biedl syndrome that has material basis in homozygous mutation in the BBIP1 gene on chromosome 10q25.
Identifier: DOID:0110140
Synonyms: BBS18
Parent terms: is a Bardet-Biedl syndrome
Evidence codes: IAGP association of genotype and phenotype; ISO sequence orthology

Genes annotated directly (1):
- Bbip1 (BBSome interacting protein 1): IAGP from MouseDO; ISO from OMIM; ISO from ClinVar PMID:17576681
